late endosome
Homo sapiens, Gene Ontology annotations

A prelysosomal endocytic organelle differentiated from early endosomes by lower lumenal pH and different protein composition. Late endosomes are more spherical than early endosomes and are mostly juxtanuclear, being concentrated near the microtubule organizing center.

Identifier: GO:0005770
Synonyms: prevacuolar compartment
Parent terms: is a endosome
Child terms with annotated genes: multivesicular body (69); late endosome membrane (184); late endosome lumen (9); Mon1-Ccz1 complex (5)
Aspect: cellular component
Evidence codes: EXP inferred from experiment; IBA biological aspect of ancestor; IDA direct assay; IEA electronic annotation; IMP mutant phenotype; IPI physical interaction; ISS sequence or structural similarity; NAS non-traceable author statement; TAS traceable author statement

Genes annotated directly (127):
- ABCA3 (ATP binding cassette subfamily A member 3): located in, IDA PMID:27177387
- ABCA5 (ATP binding cassette subfamily A member 5): is active in, IBA | located in, IEA; ISS PMID:15870284
- ANKRD13A (ankyrin repeat domain 13A): is active in, IBA | located in, IDA (part of perinuclear region of cytoplasm) PMID:22298428; IEA
- ANKRD13B (ankyrin repeat domain 13B): is active in, IBA | located in, IDA (part of perinuclear region of cytoplasm) PMID:22298428; IEA
- ANKRD27 (ankyrin repeat domain 27): is active in, IBA | located in, EXP PMID:23104059; IDA PMID:24856514; IEA
- AP5B1 (adaptor related protein complex 5 subunit beta 1): located in, NAS PMID:22022230; NAS PMID:40175557
- AP5M1 (adaptor related protein complex 5 subunit mu 1): is active in, IBA | located in, IDA PMID:22022230; NAS PMID:22022230; NAS PMID:40175557
- AP5S1 (adaptor related protein complex 5 subunit sigma 1): is active in, IBA | located in, IDA PMID:22022230; NAS PMID:22022230; NAS PMID:40175557
- AP5Z1 (adaptor related protein complex 5 subunit zeta 1): located in, NAS PMID:22022230; NAS PMID:40175557
- APOA5 (apolipoprotein A5): located in, EXP PMID:18603531; IEA
- ATG9A (autophagy related 9A): located in, IDA PMID:22456507
- ATP13A2 (ATPase cation transporting 13A2): located in, IDA PMID:25392495
- ATP7A (ATPase copper transporting alpha): located in, IDA PMID:8943055
- ATP7B (ATPase copper transporting beta): located in, EXP PMID:11231950; IDA PMID:15681833; IEA
- ATP9A (ATPase phospholipid transporting 9A): located in, IDA PMID:36604604; IEA
- AXIN1 (axin 1): is active in, ISS; IEA | located in, IEA
- BACE1 (beta-secretase 1): located in, IDA PMID:16033761; IDA PMID:23109336; IDA PMID:24612608; IDA PMID:27084579; 2 more
- BLTP3A (bridge-like lipid transfer protein family member 3A): located in, IDA PMID:35499567; IEA
- BST2 (bone marrow stromal cell antigen 2): located in, EXP PMID:20419159; IEA
- CCZ1 (CCZ1 vacuolar protein trafficking and biogenesis associated): located in, IDA PMID:33144569
- CD2AP (CD2 associated protein): is active in, IEA
- CHID1 (chitinase domain containing 1): located in, IDA (part of macrophage) PMID:16357325
- CHMP2B (charged multivesicular body protein 2B): colocalizes with, IDA (part of neuron) PMID:16041373
- CHMP3 (charged multivesicular body protein 3): located in, IDA PMID:16554368; IEA
- CLCN3 (Cl-/H+ antiporter 3): located in, IDA PMID:12471024
- CLEC16A (C-type lectin domain containing 16A): colocalizes with, IBA
- CLN3 (CLN3 lysosomal/endosomal transmembrane protein, battenin): is active in, IBA | located in, IDA PMID:10332042; IDA PMID:15471887; EXP PMID:17286803; IDA PMID:22261744; 3 more
- CLTCL1 (clathrin heavy chain like 1): located in, IDA PMID:20065094
- CTNS (cystinosin, lysosomal cystine transporter): located in, IDA PMID:15128704
- CTSS (cathepsin S): located in, IDA (part of monocyte-derived dendritic cell) PMID:22365146
- CXCR4 (C-X-C motif chemokine receptor 4): located in, IDA PMID:21540189; IEA
- DENND10 (DENN domain containing 10): is active in, IBA | located in, IDA PMID:30771381; IEA
- DENND10P1 (DENND10 pseudogene 1): is active in, IBA | located in, ISS; IEA
- DYSF (dysferlin): located in, IDA PMID:20595382
- ECPAS (Ecm29 proteasome adaptor and scaffold): located in, IDA PMID:15496406
- ELAPOR1 (endosome-lysosome associated apoptosis and autophagy regulator 1): colocalizes with, IDA PMID:21072319; IBA
- EXOC8 (exocyst complex component 8): located in, IDA PMID:24344185
- F2R (coagulation factor II thrombin receptor): located in, IDA (part of endothelial cell of umbilical vein) PMID:24732013
- FYCO1 (FYVE and coiled-coil domain autophagy adaptor 1): is active in, IBA | located in, IDA PMID:20100911
- GRN (granulin precursor): located in, IDA PMID:26370502
- HTT (huntingtin): located in, IDA PMID:17704510
- IFNAR1 (interferon alpha and beta receptor subunit 1): located in, EXP PMID:18056411; IEA
- IGF2R (insulin like growth factor 2 receptor): is active in, IBA | located in, IDA PMID:22456507; IDA PMID:25365221; IEA
- KCMF1 (potassium channel modulatory factor 1): located in, EXP PMID:25582440; IEA
- KCNQ1 (potassium voltage-gated channel subfamily Q member 1): located in, IDA PMID:21957902
- LAMP1 (lysosome associated membrane protein 1): located in, IDA PMID:15052268; IDA PMID:15292400; IDA PMID:15792797; IDA PMID:16542649; 3 more
- LAMP2 (lysosome associated membrane protein 2): located in, IDA PMID:15229288; IEA
- LDLR (low density lipoprotein receptor): located in, IDA PMID:17461796; IEA
- LGMN (legumain): located in, TAS PMID:18377911; IEA
- MAP2K1 (mitogen-activated protein kinase kinase 1): located in, TAS PMID:19565474; IEA
- MAP2K2 (mitogen-activated protein kinase kinase 2): located in, TAS PMID:19565474; IEA
- MAPK1 (mitogen-activated protein kinase 1): located in, TAS PMID:19565474; IEA
- MAPK3 (mitogen-activated protein kinase 3): located in, TAS PMID:19565474; IEA
- MAPKAP1 (MAPK associated protein 1): is active in, IDA PMID:28143890
- MCOLN1 (mucolipin TRP cation channel 1): located in, IDA PMID:21224396
- MFSD12 (major facilitator superfamily domain containing 12): part of, IDA PMID:29025994
- MICALL1 (MICAL like 1): located in, IDA PMID:21795389
- MON1B (MON1 vesicular trafficking associated B): located in, IDA PMID:33144569
- MTM1 (myotubularin 1): located in, IDA PMID:14722070; IEA
- MVB12B (multivesicular body subunit 12B): is active in, IBA | located in, IDA PMID:22232651
- MYO5A (myosin VA): colocalizes with, IDA PMID:24006491
- NEGR1 (neuronal growth regulator 1): located in, IDA PMID:27940359
- NPC2 (NPC intracellular cholesterol transporter 2): located in, IDA PMID:27940359
- NSG1 (neuronal vesicle trafficking associated 1): is active in, IBA | located in, ISS; IEA
- NSG2 (neuronal vesicle trafficking associated 2): is active in, IBA | located in, ISS
- OSBPL1A (oxysterol binding protein like 1A): located in, IDA PMID:16176980; EXP PMID:29858488; IEA
- PARM1 (prostate androgen-regulated mucin-like protein 1): is active in, IBA | located in, IDA PMID:18027867
- PCSK9 (proprotein convertase subtilisin/kexin type 9): located in, IDA PMID:17461796; IDA PMID:18039658
- PIK3C3 (phosphatidylinositol 3-kinase catalytic subunit type 3): located in, IDA PMID:14617358; IEA
- PIK3R4 (phosphoinositide-3-kinase regulatory subunit 4): is active in, IBA | located in, IDA PMID:14617358; IEA
- PRKAA1 (protein kinase AMP-activated catalytic subunit alpha 1): is active in, IEA | located in, IEA
- PRKAA2 (protein kinase AMP-activated catalytic subunit alpha 2): is active in, IEA | located in, IEA
- PSAP (prosaposin): located in, IDA PMID:26370502
- PSEN2 (presenilin 2): located in, IDA PMID:27293189
- RAB14 (RAB14, member RAS oncogene family): located in, ISS
- RAB22A (RAB22A, member RAS oncogene family): is active in, IBA | located in, ISS; IEA
- RAB27A (RAB27A, member RAS oncogene family): located in, EXP PMID:15548590; IDA PMID:17237785; IDA PMID:30771381; IEA
- RAB27B (RAB27B, member RAS oncogene family): located in, IDA PMID:30771381; IEA
- RAB7A (RAB7A, member RAS oncogene family): colocalizes with, IDA PMID:18272684 | is active in, IBA | located in, IDA PMID:14617358; IDA PMID:15078902; IDA (part of perinuclear region of cytoplasm) PMID:17010938; TAS PMID:2115402
- RAB7B (RAB7B, member RAS oncogene family): is active in, IBA | located in, IDA PMID:20375062; IEA
- RAB9A (RAB9A, member RAS oncogene family): is active in, IBA | located in, IDA PMID:15078902; EXP PMID:16176980; EXP PMID:34793709; IEA
- RAPGEF2 (Rap guanine nucleotide exchange factor 2): located in, IDA PMID:17724123; IEA
- RASEF (RAS and EF-hand domain containing): located in, EXP PMID:38901651; IEA
- RILP (Rab interacting lysosomal protein): located in, NAS PMID:11179213; IDA (part of perinuclear region of cytoplasm) PMID:17010938; IDA PMID:18272684
- RMC1 (regulator of MON1-CCZ1): located in, IDA PMID:33144569
- RUBCN (rubicon autophagy regulator): is active in, IBA | located in, IDA PMID:19270696; IEA
- SDF4 (stromal cell derived factor 4): located in, ISS
- SLC11A2 (solute carrier family 11 member 2): located in, IDA PMID:12475959; IDA PMID:15792797; IDA PMID:18776082
- SLC30A2 (solute carrier family 30 member 2): located in, IDA PMID:17349999
- SLC30A3 (solute carrier family 30 member 3): located in, IDA PMID:17349999
- SLC30A4 (solute carrier family 30 member 4): located in, IDA PMID:17349999
- SLC38A9 (solute carrier family 38 member 9): located in, IDA PMID:25561175
- SNX14 (sorting nexin 14): is active in, IBA | located in, IDA PMID:25848753
- SNX16 (sorting nexin 16): is active in, IBA | located in, IDA PMID:12813048
- SNX32 (sorting nexin 32): located in, IDA PMID:39073202; IEA
- SPG11 (SPG11 vesicle trafficking associated, spatacsin): located in, IPI PMID:40175557; NAS PMID:40175557
- SPPL2A (signal peptide peptidase like 2A): located in, IDA PMID:16829952
- SQSTM1 (sequestosome 1): located in, EXP PMID:12471037; EXP PMID:9566925; IEA
- SRC (SRC proto-oncogene, non-receptor tyrosine kinase): located in, IDA PMID:20605918
- STK11 (serine/threonine kinase 11): is active in, ISS; IEA | located in, IEA
- STX7 (syntaxin 7): located in, IDA PMID:18980942; IDA PMID:21438968
- STX8 (syntaxin 8): is active in, IEA | located in, IDA PMID:10564279; IEA
- TF (transferrin): located in, IDA PMID:15880641
- TICAM2 (TIR domain containing adaptor molecule 2): located in, IDA PMID:19412184
- TMEM163 (transmembrane protein 163): is active in, IDA PMID:25130899
- TMEM192 (transmembrane protein 192): is active in, IBA | located in, IDA PMID:20370317; IEA
- TMEM230 (transmembrane protein 230): located in, IDA PMID:27270108; IEA
- TMEM59 (transmembrane protein 59): is active in, IBA | located in, IDA PMID:23376921
- TMEM9 (transmembrane protein 9): located in, IDA PMID:12359240
- TSG101 (tumor susceptibility 101): located in, IMP PMID:15126635
- UBE2A (ubiquitin conjugating enzyme E2 A): located in, EXP PMID:25582440; IEA
- UVRAG (UV radiation resistance associated): located in, IDA PMID:19270696; IEA
- VAMP5 (vesicle associated membrane protein 5): located in, ISS (part of myotube); IEA
- VIPAS39 (VPS33B interacting protein, apical-basolateral polarity regulator, spe-39 homolog): located in, IDA PMID:19109425; IEA
- VOPP1 (VOPP1 WW domain binding protein): located in, IDA PMID:30285739
- VPS11 (VPS11 core subunit of CORVET and HOPS complexes): colocalizes with, IDA PMID:21148287 | located in, IDA PMID:11382755
- VPS13C (vacuolar protein sorting 13 homolog C): located in, IDA PMID:30093493
- VPS16 (VPS16 core subunit of CORVET and HOPS complexes): located in, IDA PMID:11382755; IDA PMID:19109425
- VPS18 (VPS18 core subunit of CORVET and HOPS complexes): located in, IDA PMID:11382755
- VPS33A (VPS33A core subunit of CORVET and HOPS complexes): located in, IDA PMID:19109425
- VPS33B (VPS33B late endosome and lysosome associated): located in, IDA PMID:15052268
- VPS39 (VPS39 subunit of HOPS complex): located in, IDA PMID:33422265
- VPS41 (VPS41 subunit of HOPS complex): is active in, IBA | located in, IDA PMID:33422265; IEA
- VPS4A (vacuolar protein sorting 4 homolog A): located in, IDA PMID:10637304; IDA PMID:15075231
- WASHC1 (WASH complex subunit 1): located in, EXP PMID:22114305; EXP PMID:24344185; IEA
- WDR48 (WD repeat domain 48): located in, EXP PMID:12196293; IEA
- ZFYVE26 (zinc finger FYVE-type containing 26): located in, IDA PMID:25365221; IPI PMID:40175557; NAS PMID:40175557

Genes annotated directly: located in, IEA (23):
DERL1 STARD3 RASGEF1B SLA2 MAP1LC3A LAMTOR3 CD1E RHOB SMIM22 UNC13D TCIRG1 SLC31A2 AP1AR DYNC1LI2 LAMP5 CD63 DDIT3 NMNAT2 DERL2 VPS29 WASH2P SMO SLC31A1

Genes annotated directly: located in, ISS; IEA (15):
ASTN2, CD74, GRIN2B, INSR, KIDINS220, LAMTOR2, MAGI2, NBR1, NTRK1, RAP1A, SLC11A1, TMEM25, VPS26B, VPS36, ZC3HAV1

Genes annotated directly: is active in, IBA | located in, IEA (6):
- ANKRD13D (ankyrin repeat domain 13D)
- CST7 (cystatin F)
- M6PR (mannose-6-phosphate receptor, cation dependent)
- RAB31 (RAB31, member RAS oncogene family)
- RNF128 (ring finger protein 128)
- VPS35 (VPS35 retromer complex component)

Genes annotated directly: is active in, IBA (9):
- CLCN6 (Cl-/H+ antiporter 6)
- CLCN7 (Cl-/H+ antiporter 7)
- RAB9B (RAB9B, member RAS oncogene family)
- RNF133 (ring finger protein 133)
- RNF148 (ring finger protein 148)
- RNF149 (ring finger protein 149)
- SIGLEC1 (sialic acid binding Ig like lectin 1)
- TTPA (alpha tocopherol transfer protein)
- VPS8 (VPS8 subunit of CORVET complex)

Complexes and other annotated entities (4):
- Spastizin-spatacsin complex: located in, IPI PMID:40175557
- AP-5 Adaptor complex: located in, NAS PMID:22022230
- MON1-CCZ1 guanyl-nucleotide exchange factor complex, MON1B variant: located in, IDA PMID:33144569
- AP5-Spastizin-spatacsin complex: located in, NAS PMID:40175557

Further genes annotated to more specific terms (159):
ABCB6, ABHD6, ACP3, ADAM30, ANXA2, ANXA6, ANXA8, APOE, ARAP1, ARL8A, ARL8B, ATP10B, ATP13A3, ATP13A4, ATP13A5, B2M, BAIAP3, BLOC1S6, CCZ1B, CD300LG, CD68, CD79A, CDC50A, CDIP1, CHMP1A,
CHMP1B, CHMP2A, CHMP4A, CHMP4B, CHMP4BP1, CHMP4C, CHMP5, CHMP6, CHMP7, CLCN4, CRHBP, CTSH, CTSL, CYB561A3, EGFR, ENTREP1, FIG4, GALNTL5, GFRA1, GIMAP5, GPR65, HDAC6, HGS, HLA-DMA, HLA-DMB,
HLA-DOA, HLA-DOB, HLA-DPA1, HLA-DPB1, HLA-DQA1, HLA-DQA2, HLA-DQB1, HLA-DQB2, HLA-DRA, HLA-DRB1, HLA-DRB3, HLA-DRB4, HLA-DRB5, IFITM2, IFITM3, IL12A, IL12B, IRGM, KCNK6, LAMP3, LAMTOR1, LAMTOR4, LAMTOR5, LAPTM4A, LAPTM4B,
LITAF, LITAFD, LRAT, LRRK2, MARCHF1, MARCHF8, MBL2, MCOLN2, MCOLN3, MITD1, MMD, MON1A, MR1, MREG, MTMR4, MVB12A, MYOF, NAPSA, NDFIP2, NEDD4L, NOTCH1, NPC1, OSBPL10, OSBPL11, OSBPL9,
PGA3, PGA4, PGA5, PIKFYVE, PIP4P1, PIP4P2, PLD1, PLD3, PLEKHM1, PMEL, PRKAR1A, PRKAR1B, RAB11A, RAB39A, RNF13, SCARB2, SFTPA1, SFTPA2, SFTPB, SFTPC, SFTPD, SLC17A8, SLC1A1, SLC29A3, SLC2A4,
SLC39A14, SLC9A6, SLC9A8, SLC9A9, SNF8, SORL1, SPAAR, STARD3NL, STEAP3, STOML1, STX11, TMEM106B, TPCN2, TPT1, TSPAN15, UBXN6, VAC14, VAMP7, VAMP8, VPS28, VPS37A, VPS37B, VPS37C, VPS37D, VPS4B,
VTA1, VTI1B, WDR81, WDR91, YIPF1, YIPF2, ZFYVE27, ZMPSTE24, ZP2
